# Hmgcr

Organism: Mus musculus
Source: miEAA, NPInter mature

microRNAs (35):
mmu-miR-125a-3p mmu-miR-125b-2-3p mmu-miR-126a-5p mmu-miR-133a-3p mmu-miR-141-3p mmu-miR-146b-3p mmu-miR-148a-3p mmu-miR-148b-3p mmu-miR-150-3p mmu-miR-152-3p mmu-miR-1896 mmu-miR-1967 mmu-miR-1970 mmu-miR-19a-3p mmu-miR-19b-3p mmu-miR-224-5p mmu-miR-3064-5p mmu-miR-3085-3p mmu-miR-323-3p mmu-miR-33-3p mmu-miR-345-3p mmu-miR-351-5p mmu-miR-381-3p mmu-miR-467a-3p mmu-miR-467b-3p
mmu-miR-467d-3p mmu-miR-467e-3p mmu-miR-467f mmu-miR-539-3p mmu-miR-547-3p mmu-miR-6367 mmu-miR-6394 mmu-miR-669f-3p mmu-miR-669m-3p mmu-miR-93-3p
